Organism: Homo sapiens
Source: Enrichr library Rare Diseases AutoRIF Gene Lists
Set type: genes associated with a disease
Resource: https://amp.pharm.mssm.edu/geneshot/

Genes (51):
HIBCH, PRKN, PDSS1, CD4, TK2, SCO2, GFM1, COX10, MADD, CSF2RB, SPG7, PDSS2, CD14, PRORP, ACAD9, TRMT5, ETFDH, ETFB, C1QBP, BCR, SLC25A4, CSF3R, COQ8A, MUC2, SDHA,
CASP3, OPA1, COQ6, GBA1, COQ2, PGC, POLG, CSF2RA, NUCLEOLIN, SUCLA2, PIM1, ETFA, GFER, DCK, MPV17, PIK3CG, RMND1, COX15, TRMT10C, SURF1, TNF, GAA, FLAD1, C2, COQ9,
FBXL4

Gene list: Multiple respiratory chain enzyme deficiencies
